Set: asymmetric cell division (GO:0008356)
Species: Drosophila melanogaster
Database: FlyEnrichr library GO Biological Process GeneRIF Predicted zscore
Set type: genes predicted for the term from their co-expression with genes already linked to it

Genes (41):
CtBP Chro fs(1)h DIP2 DCP2 XNP Tnks Wnt5 pod1 klar sdk Ptp69D spen enok AGO1 PlexB Utx Nup153 rump Mi-2 Gug Set8 pzg kug stau
Top2 N dlp psq hang shg pon Acn Psi seq chif wde Sfmbt jing sstn Ino80
